Gene list: Brain Diseases
Species: Homo sapiens
Database: Enrichr library DisGeNET
Set type: genes associated with a disease
Resource: https://www.disgenet.org

Genes (249):
ABCA4, ABCB1, ABCB6, ABCC9, ABCG2, ACE, ACKR3, ADORA2A, AGER, AHI1, AIFM1, AKT1, ALB, ALK, ALPL, APOE, APP, ARSA, ARX, ASNS, ATP1A3, ATR, BAG3, BCS1L, BDNF,
BSCL2, CACNA1C, CASK, CASP3, CCL2, CCR2, CCR3, CDK5R1, CDKL5, CHD2, CLN5, CLOCK, CLPB, CNTNAP2, CP, CPT2, CSF2, CTC1, CXCL12, CXCL8, CXCR2, CYFIP1, CYP2A6, DBH, DCTN4,
DGUOK, DISC1, DLG3, DRD2, DSCAM, EDN1, EEF1A1, EIF2B1, EIF2B2, EIF2B4, EIF2S2, ENO1, EPO, ERBB4, ERVK-20, ERVK-6, ERVW-1, ETFA, ETHE1, F2, FARS2, FBXL4, FDPS, FES, FGF21,
FH, FOLR1, FOXG1, GCH1, GDNF, GDNF-AS1, GFAP, GFM1, GLRA3, GNAO1, GPT, GPT2, GRIN1, GRN, GRP, GSTM1, GSTM2, GSTT1, GTF2H1, GTPBP3, HMGB1, HMOX1, HTT, IBA57, IDUA,
IFIH1, IFNA1, IFNA13, IFNB1, IFNG, IL10, IL6, IQSEC2, ITIH4, ITPA, KCNA3, KCNQ2, KHDRBS1, LAMC2, LAMC3, LAT, LGI1, LIAS, LIF, LMO3, LYRM7, MAPK10, MAPT, MAT1A, MECP2,
MFF, MIR107, MIR126, MIR34A, MMP3, MOK, MPEG1, MPO, MPV17, MTOR, MUC1, NALCN, NDN, NDUFAF2, NDUFS4, NDUFV2, NFU1, NLGN3, NLGN4X, NOS2, NOTCH3, NRXN1, NRXN3, NUP214, NUP62,
ODC1, OGG1, OSM, OTC, P2RX7, PAEP, PDCD10, PDHX, PDP1, PER2, PGAP1, PIK3CA, PIK3CB, PIK3CD, PIK3CG, PIK3R2, PLAAT4, PNO1, POLG, PPT1, PRDX2, PREP, PRNP, PRRX2, PTBP1,
PTEN, PTHLH, PTPN22, PTPRC, PURA, QARS, RAD51, RARS2, RBFOX3, RBMS3, RCAN1, RELN, RIGI, RMND1, RNASET2, RPP25, RPS27, RRM2B, S100B, SAMHD1, SARS1, SCN1A, SCN2A, SCN4A, SCN8A,
SCO1, SCO2, SDHA, SERPINE1, SERPINI1, SGSM3, SHANK3, SIRT1, SLC19A3, SLC1A1, SLC2A1, SLC6A3, SLC6A4, SLC6A5, SLC9A6, SLC9A9, SNCA, SPAST, SQSTM1, SRRM2, SST, STAMBP, STXBP1, SZT2, TANGO2,
TGFB1, TH, THY1, TJP1, TK2, TLR3, TLR4, TNF, TNFRSF12A, TNFSF12, TNFSF12-TNFSF13, TPK1, TREM2, TREX1, TSC1, TSC2, TTC19, TTK, TYMS, UCN, VEGFA, WDR45, WWOX, ZC3H14
